Organism: Homo sapiens
Source: Enrichr library Jensen COMPARTMENTS
Set type: proteins located in a subcellular compartment
Resource: http://compartments.jensenlab.org/

Genes (82):
- EXT2 (exostosin glycosyltransferase 2)
- VEGFA (vascular endothelial growth factor A)
- FGF13 (fibroblast growth factor 13)
- CD82 (CD82 molecule)
- S100A10 (S100 calcium binding protein A10)
- HYAL1 (hyaluronidase 1)
- NME1 (NME/NM23 nucleoside diphosphate kinase 1)
- TNF (tumor necrosis factor)
- VEGFC (vascular endothelial growth factor C)
- SDC4 (syndecan 4)
- CCR5 (C-C motif chemokine receptor 5)
- AGRN (agrin)
- CD79A (CD79a molecule)
- LACRT (lacritin)
- XDH (xanthine dehydrogenase)
- MED29 (mediator complex subunit 29)
- MMP2 (matrix metallopeptidase 2)
- CREG1 (cellular repressor of E1A stimulated genes 1)
- PTPRC (protein tyrosine phosphatase receptor type C)
- SGCB (sarcoglycan beta)
- MMP9 (matrix metallopeptidase 9)
- GUSB (glucuronidase beta)
- PDGFA (platelet derived growth factor subunit A)
- GTPBP1 (GTP binding protein 1)
- ING3 (inhibitor of growth family member 3)
- HPSE2 (heparanase 2 (inactive))
- CSH1 (chorionic somatomammotropin hormone 1)
- HYAL2 (hyaluronidase 2)
- SDC1 (syndecan 1)
- IGF2R (insulin like growth factor 2 receptor)
- DNLZ (DNL-type zinc finger)
- SDCBP (syndecan binding protein)
- CCR2 (C-C motif chemokine receptor 2)
- HAMP (hepcidin antimicrobial peptide)
- ARHGEF2 (Rho/Rac guanine nucleotide exchange factor 2)
- PLG (plasminogen)
- HSPG2 (heparan sulfate proteoglycan 2)
- GTF2IRD1 (GTF2I repeat domain containing 1)
- HSA-MIR-122-5P
- F10 (coagulation factor X)
- AANAT (aralkylamine N-acetyltransferase)
- ADAM15 (ADAM metallopeptidase domain 15)
- SDC3 (syndecan 3)
- BRMS1 (BRMS1 transcriptional repressor and anoikis regulator)
- SRC (SRC proto-oncogene, non-receptor tyrosine kinase)
- GYPA (glycophorin A (MNS blood group))
- SUGP1 (SURP and G-patch domain containing 1)
- CNN1 (calponin 1)
- HSA-MIR-149-5P
- SOD3 (superoxide dismutase 3)
- SERINC3 (serine incorporator 3)
- ALB (albumin)
- GPC1 (glypican 1)
- SLC35G5 (solute carrier family 35 member G5)
- SERPINC1 (serpin family C member 1)
- CSH2 (chorionic somatomammotropin hormone 2)
- FGF2 (fibroblast growth factor 2)
- CD4 (CD4 molecule)
- VCAN (versican)
- M6PR (mannose-6-phosphate receptor, cation dependent)
- CXCL12 (C-X-C motif chemokine ligand 12)
- WNT2 (Wnt family member 2)
- EGR1 (early growth response 1)
- DUSP5 (dual specificity phosphatase 5)
- PTK2 (protein tyrosine kinase 2)
- TIMP4 (TIMP metallopeptidase inhibitor 4)
- HPSE (heparanase)
- CD8A (CD8 subunit alpha)
- GGCT (gamma-glutamylcyclotransferase)
- PDCD6IP (programmed cell death 6 interacting protein)
- APLNR (apelin receptor)
- TFPI2 (tissue factor pathway inhibitor 2)
- NDST1 (N-deacetylase and N-sulfotransferase 1)
- IL2 (interleukin 2)
- EXT1 (exostosin glycosyltransferase 1)
- CRPPA (CDP-L-ribitol pyrophosphorylase A)
- CD44 (CD44 molecule (IN blood group))
- PLAU (plasminogen activator, urokinase)
- BRMS1L (BRMS1 like transcriptional repressor)
- F3 (coagulation factor III, tissue factor)
- FBLN5 (fibulin 5)
- NT5E (5'-nucleotidase ecto)

Set: Heparanase complex
